Organism: Homo sapiens
Source: Enrichr library Virus-Host PPI P-HIPSTer 2020
Set type: human proteins that interact, or are predicted to interact, with a virus or viral protein
Resource: http://phipster.org/

Genes (9):
GLRX, AHCY, GRB2, STAT1, VARS1, STAT3, SUMO2, SRC, VCP

Gene list: Vaccinia virus glutaredoxin (gene: O2L)
